Organism: Danio rerio
Source: Gene Ontology annotations
Aspect: biological process
Evidence codes: IMP mutant phenotype

Genes annotated directly (1):
- smc5 (structural maintenance of chromosomes 5): acts upstream of or within, IMP PMID:36627765

GO term: regulation of apoptotic process involved in development
Any process that modulates the frequency, rate or extent of apoptotic process involved in development.
Identifier: GO:1904748
Synonyms: regulation of apoptotic cell death involved in anatomical structure development; regulation of apoptotic cell death involved in development of an anatomical structure; regulation of apoptotic process involved in anatomical structure development; regulation of apoptotic process involved in development of an anatomical structure; regulation of apoptotic programmed cell death involved in anatomical structure development; regulation of apoptotic programmed cell death involved in development of an anatomical structure
Parent terms: is a regulation of apoptotic process; is a regulation of developmental process
Regulates: regulates apoptotic process involved in development
